Organism: Canis lupus familiaris
Source: Gene Ontology annotations
Aspect: molecular function
Evidence codes: IBA biological aspect of ancestor; IDA direct assay; IEA electronic annotation

Genes annotated directly (1):
- AGTR1: enables, IDA PMID:8168620; IBA; IEA

GO term: angiotensin type I receptor activity
An angiotensin receptor activity that acts via Gq-mediated activation of phospholipase C followed by phosphoinositide hydrolysis and Ca2+ signaling, and may act via additional signaling mechanisms.
Identifier: GO:0001596
Synonyms: PLC-activating angiotensin receptor activity
Parent terms: is a angiotensin receptor activity
